sarcomere organization
Danio rerio, FishEnrichr library Phenotype GeneRIF Predicted zscore

Set type: genes predicted for the term from their co-expression with genes already linked to it

Genes (82):
actc2 actn3a atp1a2a boc capzb cav1 cav3 cavin1b chrnd col11a2 col12a1b col18a1a col1a1b col2a1a col4a5 col4a6 cxcl12b dmd dtnba fgfr2 flncb fras1 frem3 fzd2 gamt
gapdh gatm gja2 gpib hsp90aa1.1 itgav itgb1a jam3b lama5 lrp5 lrrc39 macf1a mef2ca meis1b msrb3 mybpc1 mybpc2b myh10 myhz2 mylpfa myo18aa myo18ab myo1cb naca nes
ngs nme2b.2 ntn2 pdlim7 piezo1 plod1a ppp2r3a ptch2 rapsn rbm24b rpl5a rtn4a ryr1a sgca sgcd smyd1a smyd1b smyhc1 sox9a stac3 styxl2 tbx15 tmod4 tnni2a.4 tnnt2c
tnnt3a trim63a unc45b vclb vdac2 zeb1b znf503
